Organism: Homo sapiens
Source: Harmonizome dataset GO Molecular Function Annotations 2025
Set type: molecular function
Association: gene-molecular function associations from curated gene annotations
Measurement: association by literature curation

Genes (29):
- GSTM3 (glutathione S-transferase mu 3)
- GSTA3 (glutathione S-transferase alpha 3)
- GSTM5 (glutathione S-transferase mu 5)
- MGST3 (microsomal glutathione S-transferase 3)
- GSTM4 (glutathione S-transferase mu 4)
- GSTA1 (glutathione S-transferase alpha 1)
- GSTO2 (glutathione S-transferase omega 2)
- GSTP1 (glutathione S-transferase pi 1)
- MGST1 (microsomal glutathione S-transferase 1)
- GSTA2 (glutathione S-transferase alpha 2)
- GSTT2B (glutathione S-transferase theta 2B)
- HPGDS (hematopoietic prostaglandin D synthase)
- GSTM2 (glutathione S-transferase mu 2)
- MGST2 (microsomal glutathione S-transferase 2)
- GSTM1 (glutathione S-transferase mu 1)
- ALOX5AP (arachidonate 5-lipoxygenase activating protein)
- GSTT4 (glutathione S-transferase theta 4)
- PTGES (prostaglandin E synthase)
- SH3BGRL3 (SH3 domain binding glutamate rich protein like 3)
- LANCL1 (LanC like glutathione S-transferase 1)
- GSTZ1 (glutathione S-transferase zeta 1)
- GSTK1 (glutathione S-transferase kappa 1)
- GSTO1 (glutathione S-transferase omega 1)
- GSTT2 (glutathione S-transferase theta 2 (gene/pseudogene))
- GSTT1 (glutathione S-transferase theta 1)
- CLIC2 (CLIC family member 2)
- GSTA4 (glutathione S-transferase alpha 4)
- GSTA5 (glutathione S-transferase alpha 5)
- LTC4S (leukotriene C4 synthase)

Gene set: glutathione transferase activity
Catalysis of the reaction: R-X + glutathione = H-X + R-S-glutathione. R may be an aliphatic, aromatic or heterocyclic group; X may be a sulfate, nitrile or halide group. (Gene Ontology, GO_0004364)
Link: http://amigo.geneontology.org/amigo/term/GO:0004364
